Organism: Rattus norvegicus
Source: miEAA, miRTarBase mature

microRNAs (1):
- rno-miR-30a-5p

microRNA set: Apob
